dlpfc
Homo sapiens, Harmonizome dataset GeneRIF Biological Term Annotations

Set type: biological term
Association: gene-biological term associations from literature-supported statements describing functions of genes
Measurement: association by literature curation

Genes (14):
- CNDP1 (carnosine dipeptidase 1)
- COMT (catechol-O-methyltransferase)
- GAD1 (glutamate decarboxylase 1)
- GAD2 (glutamate decarboxylase 2)
- GRIN1 (glutamate ionotropic receptor NMDA type subunit 1)
- GRIN2A (glutamate ionotropic receptor NMDA type subunit 2A)
- GRIN2C (glutamate ionotropic receptor NMDA type subunit 2C)
- KALRN (kalirin RhoGEF kinase)
- MIR137 (microRNA 137)
- MOBP (myelin associated oligodendrocyte basic protein)
- NR3C1 (nuclear receptor subfamily 3 group C member 1)
- PAK1 (p21 (RAC1) activated kinase 1)
- PPP1R1B (protein phosphatase 1 regulatory inhibitor subunit 1B)
- SLC17A7 (solute carrier family 17 member 7)
